regulation of fibroblast growth factor receptor signaling pathway
Danio rerio, FishEnrichr library Phenotype GeneRIF Predicted zscore

Set type: genes predicted for the term from their co-expression with genes already linked to it

Genes (91):
ackr3b ajuba akap12b akt2 alcamb amotl2a apela arf1 bmp2b bms1 boc ccnd1 cdh2 cdkn1ca cdx4 cemip2 cers2b crabp2b cxcl12b cyp26a1 dld dpy30 dvl2 efnb2b elavl1a
ephb4b esco2 etv4 ewsr1a fbl fgf3 fgfr1a foxi1 frem1b fzd7a fzd7b gar1 gata6 gpc4 greb1 gspt1l hcfc1a hdac1 her1 her8a hes3 hes6 id1 igf2bp1 ism1
jam3b krt8 lama1 lamb1a lfng lft1 metap2b msgn1 myf5 nog1 notch3 nrarpa nucleolin nusap1 pard6gb pcdh18b pes1 qkia rad21a rarab rax rbmx ror2 ruvbl2 ryk
sae1 sec31a selenoh sfrp1a smarca4a smarcc1a smo snai1a ssrp1a sulf1 vangl2 wls wnt5b yap1 ybx1 znf503
